Disease: leukoencephalopathy, progressive, infantile-onset, with or without deafness
Species: Homo sapiens
Database: GenCC gene-disease validity submissions
Identifier: MONDO:0030893

Genes (1):
- KARS1 (lysyl-tRNA synthetase 1): strong (autosomal recessive, Labcorp Genetics (formerly Invitae)) PMID:23596069 PMID:27243033; strong (autosomal recessive, G2P) PMID:20920668; strong (autosomal recessive, PanelApp Australia) PMID:14975237 PMID:23768514
